Organism: Rattus norvegicus
Source: miEAA, miRWalk GO mature

microRNAs (19):
rno-miR-26b-5p, rno-miR-29c-3p, rno-let-7e, rno-miR-290, rno-let-7e-5p, rno-miR-21-5p, rno-let-7d-5p, rno-miR-133b-3p, rno-let-7a-5p, rno-miR-125a-3p, rno-miR-543-5p, rno-miR-29b-3p, rno-miR-29a-3p, rno-miR-378a-3p, rno-miR-144-3p, rno-miR-320-3p, rno-miR-494-3p, rno-miR-125a-5p, rno-miR-455-5p

microRNA set: GO0005901 caveola
